# peroxisome biogenesis disorder 11B

Organism: Drosophila melanogaster
Source: Alliance of Genome Resources disease annotations
Evidence codes: IEA electronic annotation

A peroxisomal biogenesis disorder that is characterized by the overlapping phenotypes of neonatal adrenoleukodystrophy and infantile Refsum disease and that has material basis in homozygous mutation in the PEX13 gene on chromosome 2p15.

Associated genes (1):
- Pex13 (Peroxin 13): implicated via orthology, IEA based on PEX13 (Hsa)

Identifier: DOID:0081439
Synonyms: PBD11B
Parent terms: is a autosomal recessive disease; is a peroxisomal biogenesis disorder
